Transcription factor: STAT4 (signal transducer and activator of transcription 4)
Species: Homo sapiens
Database: ChEA3 tissue library, prostate
Content: genes co-expressed with the factor in samples of this tissue

Co-expressed genes (300):
RP13-512J5.1, SP140, C3orf86P, LBX2, AC090958.5, GPR55, ACMSD, GHRL, CXCR2P1, NT5C1B, LEFTY2, NLRC4, CD48, CCRL2, M1AP, GPAA1P2, OXER1, POMC, BST1, CCR5, PJVK, ICOS, TMEM169, LIMS3, CLEC4F,
ZKSCAN7, HOXD3, CCR3, IL18RAP, RP11-694I15.7, CD247, ANKRD18DP, DRC1, ARHGAP25, LYG1, PLEK, ZNF860, RMDN2, CCR2, ESPNL, ASPRV1, MATN3, PLCL2, AC008074.5, MAP10, ANXA2R, ZAP70, SLAMF1, RFX8, PLB1,
CFAP65, FTOP1, FASLG, FCRLA, PTPRVP, HMGB1P3, CCR1, DOK1, RPL23AP32, CX3CR1, RGS18, RPSAP18, SCN9A, GJC2, NPR1, CIDEC, ARHGEF33, OR2W3, CATSPERE, RP11-301M17.1, ADIPOQ, TACR1, RP11-111H13.1, UOX, HYAL1,
GRIP2, SLC23A3, HOXD1, NONOP2, TIMP4, UCN, RXRG, HOXD4, C1GALT1C1L, SNTG2, NCF2, RP11-434D12.1, TNFAIP6, CDK15, AC093162.5, RBM44, RBKS, CLEC3B, CYS1, SSUH2, AC007283.4, CXCR1, FCGR3B, ACVR1C, KCNK2,
NRADDP, CASQ2, RUFY4, ANKRD53, SLC6A1, RNF175, LY75, ACYP2, ADGRF3, VAX2, FAHD2CP, FCMR, TPRG1, NDUFAF4P3, ITPRIPL1, VIT, ADH1B, DPT, ERFE, RPL15P3, FAP, RP11-6L6.2, AC090958.1, AP000705.8, KLHDC8A,
TLR6, ZIC4, UBE2FP1, MFSD2B, RPSAP22, RP11-562I5.1, SLC35G2, ZMYND10, TMEM81, RPL23AP34, CR1, IL18R1, FAM78B, CTLA4, S100A13, CD200R1, PRSS44P, ADH1C, INKA1, CRHBP, SLC19A3, GZMA, NPL, SH2D1B, QPCT,
AC006011.4, XCL2, AC097359.2, SCTR, DCLK3, RP11-690I21.3, CD244, AC016142.1, AC104981.1, AL133335.1, HPSE, FCGR2B, CFH, GCA, STK32B, FBLN7, OSTN, CHI3L1, CD28, ABCG5, NRROS, CACNA2D3, DNAJC27, PDCD1, FKBP1B,
BTNL10P, CD8B, SPINK8, AC006994.3, GPBAR1, ZIC1, CD86, CHRNA1, ARHGAP30, PP2D1, S100Z, CXCR2, KBTBD12, RP11-29O13.1, GRM2, RP11-177B4.1, SLCO4C1, FMO3, AC131097.4, MPZ, GZMK, PROK2, AL513523.1, AL513523.2, AC007389.1,
ANKDD1B, SNORC, NHLH1, RP11-348H3.2, NMI, ZFAND2B, MIX23P3, RP11-456P18.2, MAP3K19, CD180, CAMKMT, RIIAD1, SYN2, XXCOS-LUCA11.5, RP11-368J21.3, HHATL, SRSF12, CIMIP2C, FCER1G, RP11-724O16.1, GPA33, GPR171, AC108938.5, CYTIP, H3P16,
CMTM8, SPATA45, SNHG33, OR7E91P, ZCWPW2, TRAF3IP3, MTND5P24, MED28P3, SNX25P1, DKK2, IQCF1, PRSS42P, ECEL1, HECW2, TRIM63, ZPBP2, CR1L, CH17-13I23.3, AC013439.4, FOXD3, SEC16B, TLR1, NXNL1, DYSF, ST3GAL5,
LMCD1, COLQ, CCR9, GCKR, TRIM17, HAPLN2, TTC32, PRG4, AC213203.1, CDH9, RPS21P1, RP11-401N16.2, NAB1, RP11-495P10.10, HTR2B, MTND5P25, RPL23AP18, HMGB1P31, CD8A, B3GALT1, PINK1, KLHL30, LEFTY1, CHST13, IHO1,
OR2L5, MTLN, SPINK2, BTNL8, AC004980.9, CCDC192, RP11-397E7.4, AC144568.4, P2RY13, CACNA1E, ARIH2OS, ULK4, NDUFAF7, LILRA6, AL450992.6, GAPT, FNDC4, TLR2, BTLA, MYBPH, RPL23AP1, KRT8P15, TLR5, LCT, CRYBA2
